# methionine cycle/metabolic pathway

Organism: Homo sapiens
Source: Rat Genome Database Pathway Ontology annotations
Evidence codes: EXP inferred from experiment; ISO sequence orthology; ISS sequence or structural similarity; TAS traceable author statement

Those metabolic reactions involved in the synthesis (remethylation), utilization and/or degradation of methionine, an essential amino acid for humans. The cycle produces S-adenosylmethionine (AdoMet),  the major methyl donor for proteins, nucleic acids, lipids and other small molecules. The cycle also produces homocysteine (Hcy) which either regenerates methionine via the  remethylation pathway or leads to the synthesis of cysteine and derivatives via the transsulfuration pathway. Homocysteine and folate metabolic pathways are intimately related to the methionine cycle.

Genes annotated directly (42):
- MAT1A (methionine adenosyltransferase 1A): TAS PMID:23073625; ISO PMID:2292587; ISS PMID:9202427
- ASMT (acetylserotonin O-methyltransferase): ISO PMID:12198599
- DNMT3A (DNA methyltransferase 3 alpha): TAS PMID:22342103
- MTAP (methylthioadenosine phosphorylase): EXP from SMPDB; ISO PMID:2292587
- AHCY (adenosylhomocysteinase): EXP from SMPDB; TAS PMID:23073625; ISO PMID:2292587; 1 more
- RNMT (RNA guanine-7 methyltransferase): TAS PMID:11472630
- SETD7 (SET domain containing 7, histone lysine methyltransferase): TAS PMID:22194015
- PRMT1 (protein arginine methyltransferase 1): TAS PMID:15866169; TAS PMID:21074527
- HNMT (histamine N-methyltransferase): TAS PMID:11566133
- MTRR (5-methyltetrahydrofolate-homocysteine methyltransferase reductase): TAS PMID:15979034; TAS PMID:20814827
- SETDB1 (SET domain bifurcated histone lysine methyltransferase 1): TAS PMID:11959841
- AS3MT (arsenite methyltransferase): ISO PMID:11790780
- PRMT5 (protein arginine methyltransferase 5): TAS PMID:15866169; TAS PMID:21074527
- MRM2 (mitochondrial rRNA methyltransferase 2): TAS PMID:11827451
- PEMT (phosphatidylethanolamine N-methyltransferase): ISS PMID:8344945
- MAT2B (methionine adenosyltransferase 2 non-catalytic beta subunit): EXP from SMPDB; TAS PMID:23073625
- PRMT6 (protein arginine methyltransferase 6): TAS PMID:15866169; TAS PMID:21074527
- DNMT3B (DNA methyltransferase 3 beta): TAS PMID:22342103
- CARM1 (coactivator associated arginine methyltransferase 1): TAS PMID:15866169; TAS PMID:21074527
- SMYD2 (SET and MYND domain containing 2): TAS PMID:22194015
- GNMT (glycine N-methyltransferase): TAS PMID:22342103; TAS PMID:23073625
- NNMT (nicotinamide N-methyltransferase): TAS PMID:15922112
- PRMT2 (protein arginine methyltransferase 2): TAS PMID:21074527
- MAT2A (methionine adenosyltransferase 2A): EXP from SMPDB; TAS PMID:23073625; ISS PMID:11099469
- SRM (spermidine synthase): EXP from SMPDB; TAS PMID:23073625
- KMT5A (lysine methyltransferase 5A): TAS PMID:22194015
- SUV39H1 (SUV39H1 histone lysine methyltransferase): TAS PMID:22194015
- PRMT3 (protein arginine methyltransferase 3): TAS PMID:21074527
- PRMT7 (protein arginine methyltransferase 7): TAS PMID:21074527
- PNMT (phenylethanolamine N-methyltransferase): ISS PMID:12438084
- DNMT1 (DNA methyltransferase 1): EXP from SMPDB; TAS PMID:22342103
- BHMT (betaine--homocysteine S-methyltransferase): EXP from SMPDB; TAS PMID:23073625
- PCMT1 (protein-L-isoaspartate (D-aspartate) O-methyltransferase): ISS PMID:8263531
- COMT (catechol-O-methyltransferase): ISS PMID:12584150
- SUV39H2 (SUV39H2 histone lysine methyltransferase): TAS PMID:22194015; ISS PMID:11094092
- GAMT (guanidinoacetate N-methyltransferase): ISS PMID:15533043
- MTR (5-methyltetrahydrofolate-homocysteine methyltransferase): EXP from SMPDB; TAS PMID:20814827; TAS PMID:23073625; 1 more
- DOT1L (DOT1 like histone lysine methyltransferase): TAS PMID:12628190; TAS PMID:22194015
- SMS (spermine synthase): TAS PMID:23073625
- EZH2 (enhancer of zeste 2 polycomb repressive complex 2 subunit): TAS PMID:22194015
- AMD1 (adenosylmethionine decarboxylase 1): EXP from SMPDB; TAS PMID:23073625; ISO PMID:2292587
- MTHFR (methylenetetrahydrofolate reductase): EXP from SMPDB; TAS PMID:11933257

Genes annotated directly: EXP from SMPDB (9):
CHDH MSRB2 IL4I1 MTFMT MARS1 CTH SHMT1 MSRB3 CBS

Identifier: PW:0000048
Parent terms: is a hydrophobic amino acid metabolic pathway; part of S-adenosylmethionine homeostasis pathway
